transcription preinitiation complex assembly
Dictyostelium discoideum, Gene Ontology annotations

The formation of a large multiprotein-DNA complex that self-assembles on gene promoter through the sequential recruitment of the general initiation factors that compose the preinitiation complex (PIC). The PIC engages the RNA polymerase on its DNA template strand and sparks polymerization of the first few RNA nucleotides.

Identifier: GO:0070897
Synonyms: DNA-dependent transcriptional preinitiation complex assembly; DNA-templated transcriptional preinitiation complex assembly
Parent terms: is a protein-DNA complex assembly; part of DNA-templated transcription initiation
Child terms with annotated genes: RNA polymerase I preinitiation complex assembly (2); RNA polymerase II preinitiation complex assembly (10); RNA polymerase III preinitiation complex assembly (3)
Aspect: biological process
Evidence codes: IEA electronic annotation

Genes annotated directly (2):
- brf1 (TATA box-binding protein-associated factor, RNA polymerase III, subunit 2): involved in, IEA
- gtf2b (transcription initiation factor IIB): involved in, IEA

Further genes annotated to more specific terms (14):
bdp1 DDB_G0268982 DDB_G0273231 DDB_G0273679 DDB_G0274953 dr1 gtf2a2 rpa49 taf1 taf11 taf12 taf6 taf7 taf9
